Organism: Homo sapiens
Source: Enrichr library GTEx Tissues V8 2023
Set type: genes expressed above or below average in a tissue or tissue sample
Resource: https://gtexportal.org/home/

Up-regulated or higher (100):
AARD, ACTG2, ADCY5, ADH5, ADRB3, ANKS1A, ANTXR2, ARRB1, ATL2, BARX1, BCHE, BTC, CACNA1H, CACNB2, CHRM3, CKB, CNN1, COL4A5, COL4A6, CSRP1, CYSLTR1, DGKG, DISP1, DMPK, DNAJB5,
EML1, EPHA7, FGL2, FLNA, FOXF1, FOXF2, GADL1, GPC4, GRPR, HIF3A, HLF, HOXA2, HOXA3, HOXA4, HOXB4, HPSE2, INAFM2, INPP5A, ISL1, JPH2, KCNMB1, KCNQ4, KIAA0753, KLHL42, MAGEB17,
MAMDC2, MEIS1, MRGPRD, MRGPRF, MYH11, MYL6, MYL9, MYLK, MYOC, NKX6-1, NRP2, NTN1, OCRL, PALLD, PARVA, PCDH7, PDE5A, PDLIM7, PDZRN3, PDZRN4, PGM5, PLEKHO1, PPP1R12A, PRDM8, PRUNE2,
RAB9B, RBPMS, RBPMS2, RNF150, ROR2, RSPO2, S1PR3, SEMA3A, SEMA3E, SETD1B, SLITRK3, SMTN, SORBS1, SPON1, SRF, STON1, SYNM, TAF9B, TEAD3, TGFB1I1, TMEM252, TPM2, TTC23, WLS, ZHX3

Set: Esophagus - Gastroesophageal Junction Female 20-29
